Organism: Homo sapiens
Source: Harmonizome dataset DISEASES Text-mining Gene-Disease Association Evidence Scores
Set type: disease
Association: gene-disease associations from automated text-mining of biomedical literature
Measurement: association by text-mining

Genes (62):
- C5AR1 (complement C5a receptor 1)
- ALB (albumin)
- SELP (selectin P)
- HNMT (histamine N-methyltransferase)
- LAT (linker for activation of T cells)
- SELL (selectin L)
- PGAP3 (post-GPI attachment to proteins phospholipase 3)
- KNG1 (kininogen 1)
- SELPLG (selectin P ligand)
- CD46 (CD46 molecule)
- RASGRP2 (RAS guanyl releasing protein 2)
- PLA2G1B (phospholipase A2 group IB)
- ICAM1 (intercellular adhesion molecule 1)
- MPO (myeloperoxidase)
- RDH11 (retinol dehydrogenase 11)
- SELE (selectin E)
- RBSN (rabenosyn, RAB effector)
- IGHV3-9 (immunoglobulin heavy variable 3-9)
- TNF (tumor necrosis factor)
- VAV1 (vav guanine nucleotide exchange factor 1)
- PCLAF (PCNA clamp associated factor)
- FCGR2B (Fc gamma receptor IIb)
- CD55 (CD55 molecule (Cromer blood group))
- SYK (spleen associated tyrosine kinase)
- AANAT (aralkylamine N-acetyltransferase)
- FCGR1A (Fc gamma receptor Ia)
- RASGRP1 (RAS guanyl releasing protein 1)
- ALOX5 (arachidonate 5-lipoxygenase)
- BLNK (B cell linker)
- CTSE (cathepsin E)
- C3 (complement C3)
- CR1 (complement C3b/C4b receptor 1 (Knops blood group))
- IL6 (interleukin 6)
- C2 (complement C2)
- LYN (LYN proto-oncogene, Src family tyrosine kinase)
- ELANE (elastase, neutrophil expressed)
- CTSD (cathepsin D)
- SOD2 (superoxide dismutase 2)
- GPR176 (G protein-coupled receptor 176)
- HCK (HCK proto-oncogene, Src family tyrosine kinase)
- FTL (ferritin light chain)
- FTH1 (ferritin heavy chain 1)
- FGR (FGR proto-oncogene, Src family tyrosine kinase)
- LYZ (lysozyme)
- ITGAL (integrin subunit alpha L)
- CNOT2 (CCR4-NOT transcription complex subunit 2)
- PIK3CG (phosphatidylinositol-4,5-bisphosphate 3-kinase catalytic subunit gamma)
- CCL7 (C-C motif chemokine ligand 7)
- GUSB (glucuronidase beta)
- F3 (coagulation factor III, tissue factor)
- EPHA4 (EPH receptor A4)
- RPS19 (ribosomal protein S19)
- EDNRA (endothelin receptor type A)
- VCAM1 (vascular cell adhesion molecule 1)
- ITGB2 (integrin subunit beta 2)
- C1S (complement C1s)
- CAT (catalase)
- LYVE1 (lymphatic vessel endothelial hyaluronan receptor 1)
- MC1R (melanocortin 1 receptor)
- PTGIR (prostaglandin I2 receptor)
- CCR1 (C-C motif chemokine receptor 1)
- EPX (eosinophil peroxidase)

Set: arthus reaction
